# Regulation of Cytokine-Mediated Signaling Pathway (GO:0001959)

Organism: Homo sapiens
Source: Enrichr library GO Biological Process 2026
Set type: genes annotated to a Gene Ontology biological process
Resource: http://www.geneontology.org/

Genes (48):
- SPHK1 (sphingosine kinase 1)
- IRAK1 (interleukin 1 receptor associated kinase 1)
- HIPK1 (homeodomain interacting protein kinase 1)
- SPATA2 (spermatogenesis associated 2)
- TRIM44 (TRIM family member 44)
- SIGIRR (single Ig and TIR domain containing)
- CD24 (CD24 molecule)
- PALM3 (paralemmin 3)
- PTPN11 (protein tyrosine phosphatase non-receptor type 11)
- TNFAIP3 (TNF alpha induced protein 3)
- IL6ST (interleukin 6 cytokine family signal transducer)
- OTULIN (OTU deubiquitinase with linear linkage specificity)
- IL7 (interleukin 7)
- SPPL2B (signal peptide peptidase like 2B)
- SORL1 (sortilin related receptor 1)
- USP7 (ubiquitin specific peptidase 7)
- TMC8 (transmembrane channel like 8)
- ZBP1 (Z-DNA binding protein 1)
- CYLD (CYLD lysine 63 deubiquitinase)
- SYK (spleen associated tyrosine kinase)
- AGPAT1 (1-acylglycerol-3-phosphate O-acyltransferase 1)
- TRIM27 (tripartite motif containing 27)
- IL36RN (interleukin 36 receptor antagonist)
- CASP8 (caspase 8)
- PTPN2 (protein tyrosine phosphatase non-receptor type 2)
- AXL (AXL receptor tyrosine kinase)
- PTPRC (protein tyrosine phosphatase receptor type C)
- IL11RA (interleukin 11 receptor subunit alpha)
- GAS6 (growth arrest specific 6)
- ZNF675 (zinc finger protein 675)
- SHARPIN (SHANK associated RH domain interactor)
- CDC37 (cell division cycle 37, HSP90 cochaperone)
- IL6 (interleukin 6)
- PTPN6 (protein tyrosine phosphatase non-receptor type 6)
- PTPN1 (protein tyrosine phosphatase non-receptor type 1)
- SPPL2A (signal peptide peptidase like 2A)
- AGPAT2 (1-acylglycerol-3-phosphate O-acyltransferase 2)
- TSLP (thymic stromal lymphopoietin)
- IRAK3 (interleukin 1 receptor associated kinase 3)
- PYCARD (PYD and CARD domain containing)
- MAPKAPK2 (MAPK activated protein kinase 2)
- IRAK2 (interleukin 1 receptor associated kinase 2)
- CD74 (CD74 molecule)
- VRK2 (VRK serine/threonine kinase 2)
- IKBKB (inhibitor of nuclear factor kappa B kinase subunit beta)
- ULK1 (unc-51 like autophagy activating kinase 1)
- IL11 (interleukin 11)
- MIB2 (MIB E3 ubiquitin protein ligase 2)
